Organism: Mus musculus
Source: miEAA, miRTarBase mature

microRNAs (7):
- mmu-miR-599
- mmu-miR-761
- mmu-miR-324-5p
- mmu-miR-1903
- mmu-miR-1970
- mmu-miR-214-3p
- mmu-miR-1188-5p

microRNA set: Vash1
